Organism: Homo sapiens
Source: Enrichr library Rare Diseases GeneRIF Gene Lists
Set type: genes associated with a disease
Resource: https://www.ncbi.nlm.nih.gov/gene/about-generif

Genes (20):
AMH FGF8 FGFR1 GH1 GHRHR GLI2 HESX1 IGSF1 INHBB LHX3 LHX4 OTX2 POU1F1 PROKR2 PROP1 SECISBP2 SERPINE1 SHH SOX3 TGIF1

Gene set: Pituitary hormone deficiency combined 4
